Transcription factor: GLIS3 (GLIS family zinc finger 3)
Species: Homo sapiens
Database: ChEA3 tissue library, other lower GI
Content: genes co-expressed with the factor in samples of this tissue

Co-expressed genes (300):
SAV1 PSAT1 PTPN13 TMCC1 KIAA1549 CDH2 ARHGAP29 RP11-792A8.3 RASSF8 LLNLR-285B5.1 WWC2 PRDM2 RP11-214K3.5 FZD6 PCDHGB5 PODXL ASNS RP11-244H3.4 ERBB4 PSME4 WNK1 HMGN1P2 NLN EIF4G3 DCBLD2
ALPK2 RP11-548H18.2 CTD-2010I16.1 TRIM37 SENP1 PRH1-PRR4 MAML2 ZNF365 CTA-276O3.4 FIGN R3HDM1 DYRK3 C5orf22 EXD2 SOX5 TMX4 SYS1-DBNDD2 PCDHGC4 CDK15 HEATR1 USP25 BLTP3A RPS15AP16 ZNF29P ZNF571
ALCAM RP11-17P16.2 CSE1L TEAD1 VANGL1 CCNI SEPTIN11 CAMSAP2 RGS7 RPL12P29 ULBP1 ZNF585B SIX4 SELENOV OR1F1 PTPN14 ZNF585A ZNF507 LAMP2 MED1 DPRXP1 PIP5K1A SRPK2 CDC73 MYO5A
DDI2 NT5E XPOT FADS1 MYOF SLFN5 XPR1 GATAD2B TJP1 AK3P5 FAM120C KRT80 FAT2 TTLL5 MBTPS2 SRP72 ARHGAP21 ZNF280B AC107081.1 SPIRE1 LRP1B ATMIN RP11-507K12.1 OR51M1 ASXL2
PPP2R3A USP14 IARS1 SLAIN2 RP11-480D4.4 NIN AP3M1 ETV5 RP11-592P9.3 SCGB2B2 RALGAPB AIG1P1 UTP25 AC006987.4 MAGEA11 TMEM39A TMTC1 AC005758.1 NXPH4 GTF3C4 RP11-287D1.3 COX7CP1 TENT5D MRTFB EGFR
GTF3AP2 RP11-927P21.12 CDK19 RP11-548K12.4 HLCS USP48 MAP4K5 RP11-134E15.1 FAM171B SLC7A11 TPM4 EYA3 MTCYBP14 RP11-807C20.2 EYA4 LL0XNC01-138C3.2 RAI14 SSX1 AC002075.3 RP11-479I16.2 AC009237.16 AHCTF1 TCP11L2 HMGN1P17 LRRC37A3
ZDHHC2 MID2 RP11-241F15.3 LMLN URI1 CTC-459F4.7 PRAMEF34P OR51B8P CTD-2007H13.1 RP5-1163L11.2 RP4-789D17.4 ZFP28 CSRNP3 TRIM53AP MTMR2 MAGEA12 TFAP2C TRIM53CP TRIM43 BEND6 MTMR12 MTND2P23 RPL12P24 TAF9P3 STS
TFAP2A RHOBTB3 ERMP1 AC254944.1 FER RP11-510P12.1 ULBP2 IGFL1P1 LMBR1 RNF150 ZKSCAN8 OR2T3 AC009238.8 BBX FECH RP11-811I15.1 LSM14A RP11-688H10.1 BTBD7 RP11-529A4.4 TRBV7-4 GNPTAB TRIM53BP TXNDC16 FLG
FKBP1AP2 UBXN2B RP11-520B13.8 CLDN16 RP11-927P21.6 MID1 HOXC13 MAGEC1 FKBP6 TRIM49C SYT14 SCRN1 SLC7A5 TRIM49 EPHA7 TRBV7-7 NXNL1 IMPG2 BNIP3L RP1-253B10.1 IGFL1 AFF4 LEUTX BCAT1 ZNF621
MAGEC2 GJA8 RPL36AP15 TSEN15 UBE4B PRAMEF2 ITGAV SSX2 TAS2R40 RP11-9M16.3 CTD-2127O16.2 CRIPTOP7 CDH6 ZNF281 CLDN1 TNKS PCDHGA4 PRAMEF8 RP11-480I12.2 TENM2 DPY19L2P5 BBS9 ANKRD34C WDR19 LAMA1
RP11-432M8.17 KRT75 MARF1 SAMD12 ERC1 HIVEP1 SUMO2P1 PDGFC EIF4G2 MCC OTUD4 QSER1 CLIP4 CCDC6 TRIM51BP BHLHE41 IGF1R CHM KLHL11 GULP1 PCDHGA9 TMEM131 LRRN4 MCCC2 UBE2H
MRPL45P1 PHKA1 MRGPRX1 YLPM1 KRT38 RP11-123C21.1 SOSTDC1 PRRX1 SCD RP11-554D14.4 RP11-432M8.11 KRT6A LONRF2 TMOD1 CA5B RP11-598P20.3 WFDC9 RPL31P61 ERCC6 NFAT5 CT47A7 OPN1SW AC009237.17 AC009238.7 SEC24B
